Transcription factor: IKZF5 (IKAROS family zinc finger 5)
Species: Homo sapiens
Database: ChEA3 tissue library, lung
Content: genes co-expressed with the factor in samples of this tissue

Co-expressed genes (300):
CELF2 RNF38 CLK1 ARHGEF3 RBL2 BTN3A1 PNRC2 TXNIP SARAF ELF1 IKZF1 DENND1C ARHGEF6 PIK3R1 MGAT4A SPATA13 PTPRC PTPN22 PARP8 DAZAP2 SERINC1 ARAP2 SACM1L ITGAL HECA
LCP1 ARHGAP30 TSC22D3 PIK3IP1 EVI2A HCLS1 TANK PRDM1 SLA CYTH1 ADGRE5 BTN3A3 ABI1 RORA GAB3 IL7R PTGER4 ITGA4 WIPF1 ARHGAP25 MSL2 NFATC2 ORMDL1 IL10RA ZAP70
RASA2 ITSN2 IPCEF1 PRKCH ARHGAP45 STAT5A GNG2 KAT2B CYFIP2 FGFR1OP2 RP11-693N9.2 PDCD4 PIK3R5 LMBRD1 HBP1 TENT5C MYO1G PPP2R5C RASSF5 SMARCA2 FLI1 CDC42SE2 KLF6 RP11-75L1.2 ZFP36L2
EIF4E3 RAB27A TNFSF8 RASGRP1 RASAL3 MIER1 DEF6 RASSF1 HERPUD2 TOMM20P2 PPM1M PRKCQ KMT2E ARHGAP9 CXCR4 MVB12B HLA-E SLC71A1 INPP5D LAPTM5 MYLIP CCDC69 GIMAP4 UBE2D3 FYN
PHF11 CD5 CDC14A STK17B CD53 EMB BMAL1 FAS CGGBP1 MAP4K1 APBB1IP CNOT6L ERCC5 GTF2B CD69 ITK ZBTB1 ELMO2 CYLD CBLB ITM2A KLHL28 LYSMD3 B3GNT2 MSL3
BCL11B CEP85L GPBP1 STAT4 DOCK2 ARHGDIB TAGAP SELPLG NLRC5 CD3E TBC1D10C ARID5A GPR171 BTG1 SATB1 RP11-1094M14.8 YPEL5 TSPYL2 SH2D2A TRAF3IP3 MAPRE2 MAT2B PRDM2 LCP2 RNF149
PRKACB LEPROTL1 RAB8B RCSD1 CAMK4 LRRC8C PIK3CG RIPK3 FGD3 NLRC3 SNRK N4BP2L1 ZNF831 TMC8 MBNL1 CCSER2 PSTPIP1 GIMAP6 KCNA3 MORC3 PARVG FBXO7 CDKN2AIP CD48 KBTBD2
STIM2 SKAP1 ICAM3 LCK SASH3 SESN1 TAP1 ITGB2 CLEC2D ITM2B CXorf65 FBXL3 MBP ZNF24 JAML SH2D1A ARHGAP4 SNX20 CD37 PTPN4 SP4 ACAP1 RNF19A FYB1 CD96
FBXL5 TNFRSF1B RAP1A CORO7 DUSP1 PIM1 PYHIN1 FAM53B AKNA PPP2R5A SCML4 B2M ARL6IP5 BICRAL AC013264.1 TBX21 STK4 P2RY10 STAT5B ABHD13 GBP5 GIMAP7 PPP1R16B LATS1 CSGALNACT2
CCR5 PTPN6 SAMSN1 ATXN7 ZNF25 CD84 SP140 APOBEC3H IL16 TTC13 EVI2B NR4A2 IQGAP2 IL18RAP RNF166 GPR18 DCAF5 TOR1AIP1 PNRC1 CCDC82 PTK2B CD28 LSP1 STXBP3 VPS36
GBP2 DENND2D ETS1 GIMAP1 TRAT1 ELMO1 CRTAM SEPTIN1 EVL PREX1 CD2 AGTPBP1 CDKN1B RGS14 GABPA SAMD3 AOAH OSTF1 SYTL3 ABI3 PATL2 THEMIS AL078584.1 PLEKHF2 RNF138
PLCL2 KLRC4-KLRK1 RASGRP2 LRRFIP1 ENPP4 JAZF1 PDE7A LIME1 MTM1 CORO1A NIBAN1 GIMAP5 RGS1 TMEM273 KCNAB2 LPXN TERF2IP SH2D3C MCUB LPAR6 JAK3 GNGT2 CREBRF MYO1F RAC2
